# KYSE-270

Organism: Homo sapiens
Source: Harmonizome dataset Klijn et al., Nat. Biotechnol., 2015 Cell Line Gene Expression Profiles
Set type: cell line
Association: gene-cell line associations by differential expression of gene across cell lines
Measurement: gene expression by RNA-seq

disease: carcinoma, squamous cell (Cell Line Ontology, CLO_0007131)

High expression (678):
ALOX12, ASIP, U2SURP, GMPS, DHX36, TOPBP1, GCGR, YY1, GFM1, EMILIN3, RUVBL1, MTPAP, KPNA4, DBR1, TBL1XR1, ZMYND10, LOC100506713, DCAF4, C1orf74, TMC2, NAA50, RPN1, PRKCSH, UMPS, RNF7,
MFN2, DDX3X, PGRMC1, MRPS22, RYK, PDCD10, C1RL-AS1, GK5, CLBA1, KCNMB3, ENO1, AXIN1, MIIP, CPOX, FRMD8, ZNF639, MMP25, EPOP, ATP2C1, CYB561D1, PLAGL1, GPR156, SNHG19, HSPH1, PRKCZ,
ATR, AMIGO1, SMC4, MIR3654, DHRS2, FAIM, TRMT10C, MKNK1, ADCK1, TMEM69, LSG1, ACTL6A, C1orf174, HPDL, RIPK4, ARMC8, PPP2R2D, NCBP2AS2, TMEM201, ENKUR, KIAA2013, PYCR2, MTOR, PIGZ, ESRRA,
BBX, ASTE1, KCTD11, ANKRD19P, PARS2, ATP1B3, MRPL3, TNFRSF18, CNBP, WAC, SSU72, QTRT2, KLF4, DNAJC11, C1QTNF12, RRP15, ISY1, PLXNA1, PIK3R4, ZNF488, EIF2B5, ZNF114, ISY1-RAB43, FHAD1, EEFSEC,
PTPRU, FGF11, TRAPPC10, ZNF440, CCDC24, DBT, C10orf95-AS1, AK4, LRRC47, ILF3-DT, MRPS2, ICMT, RAVER2, TARDBP, CHCHD7, VWA5B2, FGD5, SYT12, NUDT16, ZNF385C, ANKRD6, AMD1, DVL3, KEAP1, TXNRD3,
DOCK6, INTS5, S100A2, CENPS, CENPS-CORT, MLF1, CFAP57, PLCXD2, GRHL3, HECTD3, PXYLP1, CARM1, MFN1, PRKCI, FAM53B, ABCC5, ENAH, ZFYVE9, ACAD9, RAC3, TRPV4, COMMD2, CACHD1, HSP90AA1, ERI3,
ZNHIT6, MAP3K8, BCORL1, MAP2K7, SLC25A36, TIMCC, C18ORF21, LOC284600, AGTRAP, ELP2, NASP, AP5B1, KTN1, LRRC41, SLC9A3-OT1, MRPL4, RNF6, PEX10, TOMM70, WDR89, RSRC1, CDC37, FA2H, MUTYH, UBAC1,
MKNK1-AS1, ESPN, IL12RB2, AANAT, PWP2, FAAP20, LMLN, TRIM65, CEP170B, CEP104, MEIOB, PRICKLE3, DIPK2A, RIMKLB, DDN, RSPO1, HMCES, EBF4, ZNF148, NEK11, ANAPC7, MRPL47, GRIN2C, GRTP1, ZFP64,
ZNF853, BEGAIN, MAGEF1, TRIM7, AFG3L2, RER1, PODXL2, LRRC8D, SLC49A4, RBFOX3, PPM1J, RIOX2, RFWD3, TOM1L2, WRAP73, FHL1, SLC16A1, ARHGEF4, VAMP3, SAMD15, EXO5, PTPN2, NCOA6, ADGRL1, NOC2L,
RND2, PIK3CA, TMEM74B, PLOD1, FDXR, EIF4G1, APEX2, MAD2L2, DICER1, PFN2, SLC30A3, CPT2, NRXN2, DNTTIP2, TMEM121, DVL1, AP2M1, OAT, JADE2, ELF4, HLA-L, BLCAP, ISG20L2, UBXN4, HECA,
HAP1, AMZ1, SLC33A1, TCF7L1, GFOD3P, LRRC58, DDX20, EBNA1BP2, CCNC, TMEM41A, CCNL1, E2F4, NMD3, DNMT1, UBE4B, ELOF1, PELI2, MCMBP, ZNF768, WAC-AS1, TFG, COA7, MT-ATP8, TTC4, NKX3-1,
MRPL32, ZDHHC23, CPTP, RNF220, SGPP1, MROH7-TTC4, BCAS2, KDM4A, TMEM200B, PIANP, TRAF3, PCCB, IGF1R, CLSTN1, MYNN, STAC2, NACAD, ZNF595, ZNF812P, FOXJ3, CRLF1, PLTP, ZDHHC11, MSL2, PPFIA4,
MCM6, RNF2, IBA57, CILP2, ACE, THAP3, EHHADH, BTNL9, ABHD14B, TPRA1, POLR2A, PPAN, EEF1G, ALG1L1P, INTS11, TTC8, DLST, JPH3, SYNJ2BP, ARL9, MTA2, CDR2L, LRIG2, LOC100129534, TNK1,
DUOX1, CACNA1I, FUCA1, YTHDF1, STIP1, SLC25A43, FNDC5, NSUN4, SHANK3, TMED1, IFITM1, APOC1, ARHGAP23, SHFL, EIF5, SERBP1, GYG1, REPS1, KLF5, IFT80, PRPF38A, KSR1, MOGS, TFRC, IFT57,
DENND2C, RPF1, NPTXR, USP24, PRXL2B, DOC2A, SMC5, SMG1, RAB7A, UBA5, HSPA2, XPO7, CAMSAP1, TMEM186, SNX5, TLCD3A, KLHL17, NMU, GLS2, TBX1, NFIL3, OPA1, IL27RA, CCDC85C, MATK,
SPINDOC, JAG2, AOPEP, USP1, LEO1, E2F3, SOD1, OSBPL11, ATAD3A, ALX3, TOE1, SMG7, TFAP2E, NDC1, KCNQ4, PLEKHG5, ZRANB1, NFYC, DNM1, BNIP3, GPATCH2, DPH2, KRI1, RPL22, EEF1A2,
CLUH, ADAP2, TBC1D9B, LOC100287290, COPB2, XPR1, PMPCA, FOXD2-AS1, RNF166, GRIP2, HNRNPUL2, RIMKLA, CCNK, DPH3P1, C1QL4, TSPAN18, UBE2J2, MAGOH, MAP6D1, KDM3A, NOP2, MAPK1IP1L, NPAS1, TP73, DMTN,
GNB4, NRDC, PHC3, ATN1, CANX, DNAJC13, MIR17HG, VPS13D, NUP153, MFAP2, FBXO44, ERGIC3, EFNB3, DZIP1L, TMEM52, TNFRSF1B, KCNN1, SOX15, DDX24, AUNIP, MOV10, PPP1CC, MOB3C, PKN2, DFFB,
RPUSD1, EIF4A2, GXYLT1, CDH23, GAREM2, SIAH2, SMARCA4, SRP68, BRF1, KDM2A, ADGRG2, DNM2, MRGBP, LOC100653137, GID8, TAF4, ABCF3, FBXO34, TMEM44-AS1, EGFL7, SLC4A11, AFAP1L2, CREBBP, PPAN-P2RY11, SLC25A5,
MAT2B, GTF2E1, TFDP2, B3GALT6, ASCC1, ADAMTSL5, WNT2B, CMSS1, PDGFA, DNAH17, CDC20, FBXO2, RASL10B, CFAP410, IARS2, TOP1MT, EXOSC10, KIF1B, SLC9A3, ODAD3, TIMMDC1, REEP4, CSKMT, SYT15, UPF3B,
TECPR2, CSTF2T, UBIAD1, SLC41A3, MEN1, PLBD1, CAMSAP3, PPP4R3A, JADE3, SLC39A6, ZNF275, LARGE2, POLR1F, S100A11, CD47, FOXJ2, AMER1, NAPG, CCDC112, XRN1, SEC62, MRAS, ASIC1, MNS1, MARK3,
TFAP4, TOMM40, CCNQ, PARP1, RNF168, TP53BP2, SRPRB, ITGB8, AMN, PELP1, PAPOLA, RAVER1, CACNA1H, GNAI3, MRPL38, PLCB3, LOC100506504, CMPK1, NACC1, CHRM4, GTF2B, UTP14A, FOXD2, DNAH2, PPP1R26-AS1,
COCH, MPL, CRYBG3, NCK1, ARHGEF26, ENTR1, SKI, PKP3, NOTUM, SCNN1A, SPRYD4, LOC100506071, DHX33, MTA1, CDH3, PDE4B, ADCY3, COL9A3, RFNG, SIX4, EIF3G, RNF19B, CDH4, C1orf159, HIVEP3,
SIMC1, MT-ND6, PRDM2, MRPL13, FBXL19, SOX7, OSBPL9, BTBD6, PRMT6, ORC1, TMED5, ASAP3, TRIM33, ZZZ3, TAF2, AEBP2, ZNF205, TNFRSF25, YES1, PEDS1, GRK6, MORN1, SMC6, MSI1, ZNF778,
ECT2, PSMG3, RAE1, ODF2L, CEBPD, MBOAT1, AQP3, DCAF5, ILRUN, PLEKHG4B, MISO1, GAA, MT-ATP6, PGF, GOLGB1, GOLIM4, HR, HTATSF1, ILF3, CDV3, OGFR, INPP5A, MAPK15, SKIL, UQCRH,
PGM1, FAT2, BRSK2, SLC8B1, F11R, FAM86JP, TBX21, MAML1, SETD3, PHF13, SNW1, POLR3B, SPATA17, NPM1, WFDC21P, ZNF628, MYO6, CCDC25, AHCY, KDM1A, LRRC8E, C9orf40, NAGS, UTP23, UBXN7,
EMILIN2, CDK18, LOC100507599, NR4A1, RFC3, B4GALNT4, SASS6, RPL32P3, MTBP, RBMXL1, DIPK1B, GANAB, MELTF, DARS1, PDIA5, RHBDF2, OTUB1, KREMEN2, MLF2, PDHA1, TBL1X, PSMA3, C1orf52, SPICE1, KLHL12,
OMA1, KTI12, PIGU

Low expression (887):
TSLIG2, FAM86C2P, ORC4, THTPA, MICU2, PMS2P1, TIGD6, TANK, STAM2, MBD5, CTNNB1, LENG1, SLC25A40, SPHK2, ZMAT5, ZNF565, U2AF1L4, CHMP2A, MGC16142, SH3BP5L, ZNF654, EIF4EBP3, PPP2R3C, C3orf38, ARL6IP5,
PCGF1, NDUFA3, MMADHC, METTL2B, POLR2I, MIR3656, ARV1, SBF2-AS1, STK11, LOC440028, BORCS8-MEF2B, LIN37, NAPA-AS1, COPS6, PSPN, HEATR5B, TGFBRAP1, NDUFAF3, SPDYE3, PPP4R2, PDCL3, ZNF79, CNOT4, EXOC8, PGBD2,
MGC72080, KCNJ13, UBA3, CDKL3, GNPAT, MIR4750, LOC493754, ERCC8, ZNF672, ZNF594, LOC644762, MAP1LC3B2, TTC5, THAP6, BORCS8, AP4M1, CGGBP1, TYW1, SBDSP1, MIR671, TMEM218, EMC9, ZNF446, CIDEC, MIR4658,
GLRX2, OIP5-AS1, RBM48, TMEM143, MPC2, C2orf76, GPCPD1, SBNO2, NAPEPLD, CCDC91, LOC441242, C16orf95, OGG1, PRR4, PMS1, RB1, CKAP2L, VKORC1L1, ARL5A, TINF2, SLC9B1, METTL25, NAXD, WDSUB1, RPS27,
LOC100130950, RYBP, POLR2E, DHFR, DNAJC30, BUD31, ZNF101, DHRS4L2, MFF, ZNG1F, TMEM128, SCG5, HERC2P9, RO60, COA6, APRG1, TMEM79, ZKSCAN5, SERF2-C15ORF63, THAP5, KBTBD3, MSH5, LOC100132215, CDK5, PRH1,
TCP11L1, TNFSF4, FAM114A2, SCIMP, PMVK, SLC25A26, SPCS2P4, STMP1, DCUN1D3, CARD8, PIP4P1, POLR2J3, PHOX2A, GUSBP2, SLC35B3, EZH2, CAB39L, RN7SL1, FAM185A, PNKP, HYPK, ZFAND2B, ZCCHC4, LOC554249, GCSHP3,
MAGIX, SNRNP27, SMIM7, FUZ, TMF1, ATOX1, WBP1, DTD2, MIR4707, CIDECP1, KIRREL3, TRAPPC14, TRAPPC4, MIR106B, LOC100287049, RPL23AP82, ALKBH6, CYREN, ZNF248, SCLT1, DAD1, LOC100133091, MED7, MSH5-SAPCD1, NUP210L,
AFF1, ZNF449, MDP1, PIAS1, PRG4, CYB561D2, TTLL1, ZNF460, PLAC8L1, RBM5-AS1, FIS1, FBXL5, EPC2, COLQ, CASD1, SHLD1, ZNF473, CAMK2A, STK16, ATOSB, DRP2, MIR3620, IQCH-AS1, SIRT2, GCNA,
TBC1D17, ANAPC11, LOC643072, KCP, RABGGTA, UBE2MP1, SLAIN2, ZSCAN21, LAGE3P1, BST1, GPATCH1, KIAA1328, CD79A, STAG3L4, LOC100506551, TMEM60, NDUFA2, LRRC37BP1, PEX12, SLC25A41, TBC1D5, RABL2B, C2orf42, DPY19L3, MIR4761,
THAP8, ZNF273, EFCAB10, POLI, C15orf61, RNF214, GGPS1, RBM12B-AS1, HSCB, SPATA9, MICOS13, TMEM120A, ACTA1, LOC645513, GPX4, LRTM3, CYP20A1, ATF2, ZNF638-IT1, CRCP, BPGM, BTD, CFLAR-AS1, PUS10, GPATCH11,
POLH, SPCS2, APTR, FIZ1, ZNF25, POLR2J2, AOX2P, ATG10, TPT1-AS1, TNFSF12, ARIH2OS, CHADL, ZNF383, ZNF341, CHCHD5, COMMD1, STOML1, RBM45, GTF2H2C, THG1L, SLC25A51, MINDY3, PPP5D1P, GP6, FDXACB1,
PMS2P4, IFRD1, PDAP1, TOM1, ST7-AS2, MYO9A, TYW5, TENT5B, CASS4, SNX32, POMZP3, ZNF749, TECPR1, SUGP1, CHPF2, LOC100130691, LAT2, ZNF784, SEC22C, SFT2D3, ZC3H6, AGBL3, ALKBH4, ZNF624, CABP7,
DHRS4, LOC100506544, ABHD17A, UQCC2, CIDEB, ZNF764, ZNF526, ZBTB45, LOC100506023, ABCC2, ZKSCAN1, NOSIP, ORMDL2, FBXO38, CNOT8, CERT1, PLEKHA3, GSTCD, ZNF566, DUSP28, NLRC4, ZNF805, MKLN1-AS, SMTN, DNAJC17,
KCTD13, MIR1282, TP53TG1, TMEM14B, AKIP1, MBLAC1, KGD4, TUBGCP4, SERF2, CRADD, NELFB, DHRS12, COPE, MIR3655, SREK1IP1, FGF7P3, MOSPD3, LINC01816, ENTPD1-AS1, BBS4, PLCD4, TAS2R5, OGFOD3, AKAP6, AMN1,
SRA1, ZNF546, PGBD4, FNIP1, PRO0611, LRRC17, ZNF557, CCT6A2P, C19orf12, SLC7A11-AS1, CCDC9, DENND10, ZNF277, FAM86DP, RSBN1L, BSX, ELL, TBL2, LINC00663, RIF1, KANSL1L, CHMP4A, CLIP3, SERINC4, INAFM1,
UPK3BL1, NACA4P, LUZP6, MTPN, SMYD3, CDC26, PRR19, LOC81691, SLC20A1, RPL23AP7, IGIP, MIR943, CCNI, TMEM81, NEK1, RAB30, TRMT44, APLF, TPGS1, SMG1P3, ARSB, APOLD1, RGS5, LOC652276, GEMIN2P2,
DUSP18, PMS2P2, PFDN1, ZNF70, TMEM203, LOC100652768, ALKBH7, PGAP3, EXOC4, ST7-OT3, VTN, LRRC57, ELMOD3, PAXIP1-AS2, VPS50, JAK2, ZNF775, SPC25, CENPBD2P, ST20-AS1, CCDC32, MIR3198-2, SURF1, RAB2B, MIR555,
LINC00662, SMIM29, FPGT-TNNI3K, ZNF669, LOC124685, LOC100506922, MAP2K5, ZNF138, CISD2, AZI2, CCT6A3P, TNFSF13B, ACVR2A, UBE2R2, CLCN3, LOC100130856, CFLAR, CENPM, ATE1OSP, OCLM, NUDT17, MSANTD2, ZNG1B, RNF185, DNAL4,
PLA2G4C, EMC4, OSGEPL1, SLX4IP, CCNI2, ZNF3, POLR2J, CAPS, DNAJB9, ARFGAP3, CREB3, LSM11, UQCRQ, PSENEN, TAF10, FICD, RAB4B, TBC1D19, MAP1LC3A, NDUFA13, CCDC121, ST20, UQCR10, RWDD2A, KMT2C,
CYP51A1-AS1, STOM, CHMP2B, ZNF680, DPH7, CHIC2, TBC1D7, SLC44A4, PMS2P3, TZMP1, VMAC, ZNF527, LINC00987, XTBD1, ZNF226, STAG3L3, LSM12, DBF4, RGS3, EBLN2, CEP170, NEDD8-MDP1, DET1, ZBTB49, JPX,
WASH7P, SLIRP-OT1, HEMK2, ZNF780A, APBA3, CCDC107, ZBED8L, SNAPC3, ULK2, ZNF692, MRPL53, SIRT6, TMEM234, FAAP24, CATSPERD, RASSF1, SLC7A7, CEP89, NDUFB2, ZNF548, H2AC12, ARMC10, PNPLA7, TFPT, COG5,
CELF6, AURKC, ZBTB37, NAIP, POLN, TMEM209, TOX4, NUDT9, DTYMK, RLIG1, HELQ, LRRC37B, CCDC61, MCEE, TRAPPC2B, PAX8, VDAC2, THAP1, COMT, LOC648987, TRIM23, LOC100505870, EOLA2, GMPPB, BICDL3P,
LOC407835, ATP5MF, FLJ42351, DENND4A, RPL13AP5, ZNF547, COX18, RAD9B, VPS11, CCDC183, UBC, C22orf39, LOC100287944, MIR4647, TSSK6, SHQ1, ZNF575, ADPGK-AS1, FBXO48, SHLD2, OAZ3, RN7SL2, TMEM182, C2CD2L, PP2D1,
CNPPD1, KIF9-AS1, SMARCAL1, KATNBL1, CCDC167, METAP1D, CMTM1, LOC100289561, REX1BD, BOLA2, ATP5MF-PTCD1, RBM34, POLK, NDUFB6, ZFR2, CCDC97, TRMT2A, FTL, PPP1R35, CCDC142, CLASP1, B9D2, SLC25A24, SAPCD1, DCTN3,
SNX17, TAGLN, ANXA9, ZNF678, TTC21B, LOC100652897, SLC1A5, DMAC2, NDUFS4, DCPS, SPATA24, RWDD4, NBPF15, BOLA1, ZNF776, RAP1GDS1, ETFBKMT, SIGLEC10, C11orf65, ZNF576, QTMAN, OST4, MED29, POP4, ZNF407,
DNAJB14, PRDM10-DT, KCTD7, MANSC1, MIR3618, SRRM2-AS1, STK39, TMED10P1, WDR33, NAA80, PLEKHM3, GTF2IRD1P1, HMGXB3, YBEY, ETV2, ANAPC10, NF2, PVRIG, LYSMD1, COPS9, ETFDH, PA2G4P4, NEDD8, NDUFB2-AS1, ZNF107,
UFSP1, ZNG1A, TMEM140, PCBP1-AS1, POLR3F, TLK1, TRNAU1AP, LINC00471, BBC3, MSMP, GTPBP1, TAF6, SLC3A1, MIR4749, ZNHIT1, NR1H2, SCARNA9, AKNA, H2BC15, UBE2M, IDI2-AS1, DOP1B, VIL1, IL4I1, RPL18A,
NAPA, PCBD2, TSGA13, STRN3, MRPS33, SIRAL1, GARRE1, DHPS, ENTPD3-AS1, MED17, SNAPC5, SPG11, WHAMMP1, RAB30-DT, PAXIP1-DT, HJURP, SUGP2, ZC3H10, KYAT1, TTC13, NPIPB3, DCLRE1C, ST7-AS1, SUCLG2, KLLN,
TIMM50, PARD3, SFT2D2, SCFD2, TREX1, NUDT4B, COMMD3, PPOX, SNORA7A, ATP9B, ZNF821, MIA-RAB4B, COPS8, MIR4687, LAMTOR4, LOC728752, TTC38, NDUFB3, TCN2, NPIPB5, AGFG1, TBC1D10A, PLIN5, SLC7A11, SLC25A20,
LOC93622, POM121C, ALDH3B2, AGGF1, SEC13, RGP1, ZDHHC17, RBPJ, MRPL41, MIR4723, ANKRD39, FBXL13, PGPEP1, LRSAM1, MEI1, DPH6, SDHAF4, CLPP, DDX6, ZNF658, ZNF616, LOC100132272, CDC25C, NAIF1, KPTN,
ACOX3, SNORD35B, ATG16L2, LINC00342, GMFG, ACTRT3, HP11026, LCOR, ARPC4-TTLL3, EHMT1, DUSP19, SPHAR, PRRT3, LOC727896, MIR1307, PRORP, MRPL54, EXOC6, CNPY4, RPAP1, PHTF2, ZNF75D, COXFA4L3, LOC100506124, EMC3,
VPS13B, ZNF417, USP21, PIN4P1, ADAT3, LIN7B, TIMM23B, LOC389247, SMDT1, PTPN4, EIF3C, MIR3614, PIPSL, LOXL4, FARS2, STAG3L2, COX6B1, CYB5A, ZMYND8, DUS4L, BEST1, TMEM183BP, HGD, ZNF766, PPP1R27,
GMPPA, KCNIP4, GRK4, CAPN10, KATNBL1P6, PLGRKT, PRKRIP1, STAR, ALG12, PKD2L2, CPLANE2, ZNF852, CBARP, ARHGAP11B, STRN4, MRPL22, DPY19L2P2, EIF4ENIF1, LOC728743, RINL, SGO1, METTL18, SENP8, CCDC146, ZNF17,
PPIL3, CBLL1, LINC-PINT, SPATA31H1, LINC00294, RNF14, ACTR3, DDX59, MTX1, AFG2A, CALM3, IRAK1BP1, MPDU1, ZNF432, RAB4B-EGLN2, TIRAP, HYCC2, ASL, PTS, DGCR11, CRIPT, MTMR10, SUMO1P3, LOC100506679, NEIL3,
PPP1R7, RPL13AP20, PSMD8, DND1, STAG3, FBXO8, NOSTRIN, AMMECR1L, SSNA1, CRELD1, LNPK, CATSPER2P1, MEIOC, HIVEP1, ZNF611, KIAA0232, GRHPR, LRRC23, TMEM256, SLC67A2, WDR62, UBR1, ZNF581, PAFAH1B3, LOC100288846,
RMDN3, PRR34, TRIM4, ZNF668, MIR564, MRPS9, ZNF92, LOC654841, MIR1226, PAF1, TMEM14C, NDUFAF1
